# SALL3 (spalt like transcription factor 3)

Organism: Homo sapiens
Source: ChEA3 tissue library, all tissues
Content: genes co-expressed with the factor in samples of this tissue

Co-expressed genes (300):
PTPRZ1, SOX2, CACNG8, MIR9-1HG, NLGN4X, SALL1, FABP7, LRIG1, ETV1, WSCD1, FABP5, LRRN1, QKI, RP11-130L8.3, TERF1, PSAT1, SEMA6A, NCAN, SOX9, HMGB1, SLC1A3, FGFBP3, GPM6B, RFX4, PTN,
CTNND2, SALL2, AC007347.1, CHEK1, L1TD1, CTBP2, FOXG1, NASP, HMGCS1, ANOS1, PHC1, TMEM132B, MEGF10, SEMA5B, TTYH1, GLI3, IGDCC4, ENAH, NR6A1, NANOG, USP44, POLR3G, SNCAIP, DIPK1C, SRGAP3,
AASS, GDPD2, HMGB3, FAM181B, NPAS3, SFRP1, KCNK10, RFTN2, C3orf70, ATP1B2, ILDR2, CACHD1, TCF7L1, CREB5, VRTN, FZD3, ZFP42, TRIM71, SEZ6L, POU3F3, PHLPP1, DOK5, GNG5B, SLC16A1, CDO1,
RND2, CECR2, CNMD, SLC7A3, EDNRB, PHYHIPL, H2AZ1, FKBP3, LIN28A, PLPP3, SRSF3, BEND3, CRIPTO, CDCA7L, HELLS, ZIC2, SLC15A2, SLC35F1, RPL19P18, ACAT2, PTCH1, TCF12, HSPE1, APELA, ZNF883,
SCRG1, HIP1, FAM181A, ZNRF3, AIF1L, VANGL2, SOX1, H3P36, RGMA, SSB, LUZP2, HSPA1A, NR2E1, FGFR1, GPC4, FZD7, IDH1, CHD7, HAT1, DNMT3B, PRDM14, ADAMTS16, NLGN1, LDHB, SOX21,
HNRNPA2B1, NKX1-2, OR7E125P, ADCYAP1R1, CRIPTO3, TRAPPC4, RBPMS2, TMEM98, RP11-240B13.2, PRDM16, TET1, PAICS, ZIC5, RAD54B, HNRNPA1, BEX3, SEPHS1, POU3F2, UGP2, ZNF714, GULP1, CYP4F60P, ZSCAN10, ZNF281, PSIP1,
MOB3B, GLI2, APC, SCN1A, ARL6IP1, STOX2, CSRP2, CBX5, MSH2, SEPTIN7, ABHD12B, POU3F4, CSPG5, NANOGP8, C13orf42, MARCKS, SYT11, FUT9, TCF4, DCLK2, SMOC1, GCSH, PEA15, RP11-561O4.1, TRIM24,
LRP4, ADAMTS3, PCYT1B, CYP2S1, HHLA1, EIF4E, TLE1, SALL4, TEAD2, MEST, NLGN3, CTD-2195M15.1, TUBB2B, APBB2, MID1, FAT3, ADH5, SLITRK2, SPARCL1, MORF4L1, SLC39A10, HSP90AA1, LRP6, THOC1, XRCC5,
MARCKSL1, VEPH1, KLHL23, ARHGEF26, SRI, TMEM132D, TRIM9, HS6ST2, ERG28, ACVR2B, ANKRD18CP, NPM1, SINHCAF, CORO2B, WASF3, ZIC3, BCHE, MTA3, DBX2, NAE1, GLDC, SLIT1, ARL6IP6, GRM3, QSER1,
KLHDC8A, SMC3, MAD2L1, DPPA4, PON2, TSPAN5, SUMO1, RAD51AP1, HNRNPDL, LDLRAD3, ZNF462, GTPBP3, TMEM97, AK4, LRRC4C, PMP2, NFYB, MAGI1, GJC1, TCEAL8, FAM182B, NTRK2, DAB1, CLDN6, ABAT,
BCAT1, PODXL, ZNF605, CTD-2015B23.2, SNRPE, ZNF121, CNTFR, MN1, COL9A1, MYH10, GLB1L3, EPHB2, GMNN, FGFR2, IDI1, IGF2BP2, CENPK, CNN3, ELOVL2, PIMREG, TNRC6A, TSPAN6, TMEM108, POU2F1, TSPAN11,
AGO1, KIF1B, GAREM1, PATZ1, TFDP2, SUMO2, ATP1A2, MSMO1, PFN2, ARL10, HES5, KNOP1, BCAN, C18orf54, PNN, LOC102724560, SLC13A3, LARP7, SRP9, MAGED4B, OTX2, RCOR2, LIPG, ZNF22, RO60
